Organism: Caenorhabditis elegans
Source: WormEnrichr library GO Biological Process GeneRIF
Set type: genes linked to the term through PubMed papers that mention both

Genes (14):
hid-1, par-1, rab-5, pkc-3, rab-11.1, tom-1, rbf-1, sur-6, unc-43, ins-7, unc-31, rab-10, aex-6, unc-13

Gene list: dense core granule exocytosis (GO:1990504)
